ZNF112 (zinc finger protein 112)
Homo sapiens, ChEA3 tissue library, other lower GI

Content: genes co-expressed with the factor in samples of this tissue

Co-expressed genes (300):
SMARCAD1, GPR180, ZBTB33, ZNF354C, ZFP1, SAMTOR, PTAR1, MANEA, EPM2AIP1, NEDD1, ZNF12, EFCAB7, SLC35A5, CCNJ, GABPA, GNPDA2, FBXO3, HCFC2, ETAA1, TAS2R20, CHIC1, ZDHHC17, ZNF17, RP11-835E18.4, LEMD3,
ZNF180, ZNF443, POT1, TAF5, TAS2R14, ATAD1, PDIK1L, RBM26, HAUS6, IMPACT, LRRC40, RNF139, HECTD2, RANBP6, SNX14, FKTN, BCLAF1, FBXO11, TRAPPC13, SMIM13, RCBTB2, UBE3A, FAM76B, ELMOD2, INTS2,
ZBTB41, ZNF420, TNPO1, ZBTB1, TMEM106B, TIGD7, RBAK, KLHL9, TRUB1, DCAF17, RBM27, ANKRD13C, FRS2, MBTD1, FAM8A1, CGGBP1, ZNF624, CRYZP1, SMAD4, CASD1, ZXDB, KATNAL1, GYPE, PRDM10, SMARCA5,
TUBE1, MAP3K7, ZNF181, SLC25A36, RCOR3, AC008914.1, UBA6, MIB1, WDR36, TRIQK, ZBTB11, SLC25A46, ZNF24, MIS12, ZBTB6, RMP64, ZHX1, XPO1, ASF1A, NAA30, DDX6, ZNF441, ZNF670, DCLRE1A, DCAF16,
BBS10, LTN1, ERGIC2, BIRC2, ZBTB44, ZNF25, ZNF449, NFYB, MIER3, TRIM23, ATF2, FBXO30, DCUN1D4, DNAJB14, MYSM1, CPSF6, POLI, ZFP28, SLC25A40, RAB11FIP2, BMI1, G2E3, NUFIP2, BRWD3, CEP120,
MTX3, ZNF300, ALG6, ZBTB26, ZNF107, SMAD5, MINDY3, TRMT1L, MSL2, ZNF510, INTS6L, RP11-526D8.11, ABCA11P, CPNE3, TMED8, STAM2, MOSPD2, YTHDC2, FAR1, RCHY1, TASOR, LYSMD3, ATG4C, MAP3K2, AGPS,
FBXL3, USPL1, BRAF, DZIP3, PRPF39, TRPC1, RB1, MARCHF7, SMC6, HS2ST1, MFAP3, CALM2P2, TMEM168, BIVM, UBA5, CEP85L, CNOT6, ZNF41, ZFP62, PAXBP1, TMX3, ZNF770, ALG10B, AGL, RWDD4,
IPO7, DCUN1D1, GPBP1, TAF1A, FPGT, TENT2, YOD1, FHIP2A, FNBP1L, MAPK8, PRKCI, SLC30A6, LATS1, ZNF572, BTBD1, RPRD1A, SEPTIN7, PCMTD2, SOCS4, SIRT1, TIA1, SOS1, TMEM184C, MTFR1, ZNF146,
MAP4K5, PPP4R1L, RBM18, ZNF654, NUP54, CCNT1, ZNF92, WDR26, TMTC3, RBBP9, PGBD1, ZNF184, QKI, SS18, MIER1, TRIM33, FUBP1, ZMYM1, ZDHHC20, FIGNL1, MAP4K3, ZNF227, FMR1, PDE6C, ELOCP19,
LAMTOR3, NXT2, UBA3, CAPN7, PDCD6IP, PPM1A, CBR4, ABHD13, B3GLCT, UBE2D3, G3BP1, GPR85, CMTR2, CTC-493P15.2, ZNF260, GTF2A1, GUF1, CARNMT1, TMEM167A, WDR5B, NHLRC2, CACNA2D1, TADA1, XPO4, MBLAC2,
PAIP1, RRM2B, IREB2, DMTF1, CDC7, ZNF780B, MFSD8, SFPQ, PCMTD1, ZBED5, ZNF655, PTBP2, TTC14, POLR2M, SLC30A9, BNIP2, EXOC5, ZNF33A, TLCD4-RWDD3, CPOX, LIG4, APPL1, TRAPPC6B, ZNF491, SNX13,
DIMT1, STRN, CHUK, ZNF84, DPY19L4, THOC1, VPS54, LIN54, PLEKHA8, PAX6, SLC19A2, KLHL7, NUP58, PAN3, ORMDL1, CLK4, PIGK, RP3-468K18.6, MATR3, AACSP1, CHML, PPP2R5E, HNRNPLL, ARHGAP42, SCYL2
